# ZNF34 (zinc finger protein 34)

Organism: Homo sapiens
Source: ChEA3 tissue library, hematopoietic
Content: genes co-expressed with the factor in samples of this tissue

Co-expressed genes (300):
RPSAP70, LLFOS-48D6.2, GPAT2, FAM3D, RP11-141P6.1, RP11-443I9.1, EFNB3, RP11-767L7.1, MSX2P1, C4orf51, RASL10A, RP11-77G22.2, MTARC1, HNRNPA1P16, CTD-2651B20.2, RP11-344H11.5, CTD-2302E22.1, RP11-162P23.2, RP11-510I6.2, RPS4XP9, VN1R84P, RP11-66N5.2, RP11-2G17.1, RPL36AP35, CBX5P1,
ASB17, ACTBP12, RP1-276J11.2, RIC1, HSPB1P2, RP11-140L24.4, TOMM22P6, RP11-493E3.2, GPR162, RPL36AP48, GAPDHP42, TMEM150C, TRIM74, AC069154.4, ZFP57, OSGEP, JAGN1, TTC9B, ARHGAP11A, TSHB, HBP1, CD79B, ATP5F1AP8, P4HTM, RIBC2,
DHRS11, CBR3, KCNA10, SHB, RP11-360D2.2, MTCO1P24, DPRXP1, AC087651.2, LHX2, MB21D2, TCP1, METTL23, ADAM22, VSIG10, FTH1P12, HSP90B3P, RP11-156F23.2, NCAPG, RPSAP10, PCF11, TSEN54, SLC31A1P1, AP1B1P1, KRTAP5-5, AC027682.1,
CENPVL1, RP11-141O19.1, NKAPL, KRTAP5-7, GS1-115G20.2, PTAFR, TRMT10C, PKD2, RP11-177A2.5, MBNL2, RPSAP26, VWFP1, LDHAP4, RPL9P3, RANP1, ZHX3, OR2L6P, SLC39A13, RBM26, TMPRSS3, REXO4, BMS1P7, RPS15AP40, RP11-320A16.1, PPP1R3B,
CTD-2312P21.1, AC092933.3, DARS1, MTMR8, YBX1P10, RP3-399J4.2, PPIAL4D, RPL23AP39, RP11-128A6.3, RP13-258O15.1, UPK2, RPL5P10, AC008268.2, ZNF366, DPCD, NIPSNAP3B, RP11-192C21.1, RP11-745I13.1, MSX2, ATP5PDP1, RPL12P2, KRT17P3, GRAPL, PLEKHA4, HSPE1P6,
MRPL44, CCDC126, APOBEC2, SYCE2, CYP3A7, AC016700.6, RPS23P5, HERC2P9, MRPL46, PCIF1, RPS18P6, RPS7P4, SIRT2, RP11-651P23.2, RP11-404O13.4, SULT1A2, ZFAND1, SF3B3, RP11-216N14.7, MAMDC2, TNFSF15, LAS1L, ACER2, RP1-92C4.1, RP11-745A24.2,
PHTF2, CDCA7, TMEM140, RPL5P6, BMS1P16, RPA4, RPS7P2, FTH1P21, NTSR2, BCRP2, PGAM1P5, PRKG2, FDX2, CPEB2, RPL5P14, UGDH, RP11-305M3.2, NPM1P5, RP11-615J4.4, GVINP1, HDAC11, RP11-445N18.3, TVP23CP1, SAMD11, TMEM181,
RP11-220D10.1, TACR3, DDX3P2, RP11-359H3.1, LYST, GNL1, YWHAZ, RP11-536L3.4, CFAP97, GTF2A2, AC005786.3, RP11-324J13.1, RFPL3, NPM1P42, P2RY11, ADCK2, AC008694.2, NSMCE1, YARS2, SLC68A1, BBX, FTH1P7, MED12L, HPF1, MTR,
AC024082.4, TMSB15B, SERTM1, RPS7P14, RPS10P3, TCEAL8, IFIH1, IFTAP, RP11-315D16.2, RP11-111F5.5, AC016772.4, RP11-163G10.2, NPM1P10, AL590762.6, METTL4, RP11-526D8.11, SYDE1, RPL7P33, BCRP3, RP11-415K20.1, PRSS55, AC093838.4, LPCAT4, RPL12P42, AC100821.1,
SCRN2, RP11-841C19.4, RP11-449H3.3, PDE9A, RP11-1109M24.13, TNFAIP1, XAGE5, RPS20P5, HSH2D, RP11-18B3.2, GRAP, RPL10AP6, CWC27, H1-1, MED9, HMGB1P11, OLA1, RP11-24H1.1, C1D, RP11-1099M24.8, NDEL1, RPL34P26, TXNP5, RP11-420K14.2, GBP3,
CACNA1C, NR6A1, RPL21P4, TMTC3, WDR11, RP11-754I20.3, RPL5P17, RPL12P12, LRP5L, GARIN2, RGPD3, KDM2B, NDUFV2, RP11-347H15.5, LIMS1, MED17, RP11-889L3.4, ITPRIPL1, RP11-259P15.1, AC016727.3, RP5-1099D15.1, RPL12P17, RPS27P5, NOC2LP1, CCDC150,
NAA38, RPL34P31, LMBRD1, GDF11, SLC5A1, RPS2P28, SCAMP1, RPL7P44, RPL12P1, PGBD1, RPS12P23, RP11-190C22.1, HMGB1P45, MTPAP, GYG1, RPL12P39, RP1-22N22.1, RP11-313I2.5, PNMA8A, SNX3, RP11-331F4.4, TMEM238, ULBP3, RBM48, RP11-63E16.1
